ribonucleoside binding
Candida dubliniensis CD36, Gene Ontology annotations

Binding to a ribonucleoside, a compound consisting of a purine or pyrimidine nitrogenous base linked to ribose.

Identifier: GO:0032549
Parent terms: is a nucleoside binding
Child terms with annotated genes: purine ribonucleoside binding (2)
Aspect: molecular function
Evidence codes: IEA electronic annotation

Genes annotated directly (3):
- CD36_01460 (DNA-directed RNA polymerase II subunit RPB2): enables, IEA
- CD36_30900 (DNA-directed RNA polymerase III core subunit): enables, IEA
- RPA135 (DNA-directed RNA polymerase I core subunit): enables, IEA

Further genes annotated to more specific terms (2):
CD36_28780 CD36_28600
